Transcription factor: NFE2 (nuclear factor, erythroid 2) (part 3 of 4)
Species: Homo sapiens
Database: UniBind robust binding sites
Method: ChIP-seq peaks with a well-placed motif match, within 1000 bases of a transcription start site; from most of the collection's experiments

Genes with a site, most supported first, continued:
ENSG00000151327, RALGAPA1, BRMS1L, AL162311.3, FOXA1, TTC6, SEC23A, SEC23A-AS1, MIA2, ENSG00000258998, DORIP1, ENSG00000258633, KLHL28, TOGARAM1, PRPF39, PRPF39-DT, FANCM, RNU6-297P, LRR1, RPS29, RPL36AL, MGAT2, KLHDC2, RN7SL2, AL627171.1,
ENSG00000282885, ENSG00000214900, ENSG00000289531, VCPKMT, CDKL1, AL359397.1, ENSG00000258711, RTRAF, TXNDC16, GPR137C, DDHD1, DDHD1-DT, LINC02331, CDKN3, GMFB, CGRRF1, ENSG00000285774, SAMD4A, ENSG00000271484, KTN1-AS1, LOC102723670, LOC101927690, TMEM260, TIMM9, KIAA0586,
RPL31P4, DAAM1, GPR135, JKAMP, DHRS7, PPM1A, MNAT1, CDC50B, HIF1A, ENSG00000258777, SNAPC1, SGPP1, ZBTB25, ZBTB1, HSPA2, CHURC1-FNTB, CHURC1, FNTB, MAX, LINC02324, PALS1, ATP6V1D, EIF2S1, PIGH, ARG2,
RDH11, RDH12, ZFYVE26, RAD51B, ZFP36L1, ENSG00000289626, SLC39A9, ERH, SRSF5, AC004974.1, MIR7843, DCAF4, RBM25, ENSG00000258813, ACOT2, PNMA1, LINC02274, ZNF410, FAM161B, ALDH6A1, TMED10, AL691403.2, AF111167.1, ENSG00000289340, FOS,
ENSG00000259687, BATF, FLVCR2, AF111169.3, LINC01629, LINC02288, AC007375.3, SPTLC2, ADCK1, CEP128, SEL1L, AL049775.3, FLRT2, FLRT2-AS1, RNU6-835P, SPATA7, AL138478.1, NRDE2, ENSG00000275198, CALM1, TTC7B-AS2, ENSG00000287663, PPP4R3A, TRIP11, ATXN3,
IFI27, LOC124903372, ENSG00000259084, ENSG00000275033, ATG2B, GSKIP, AK7, PAPOLA, ENSG00000260806, VRK1, LINC01550, CCNK, SETD3, EVL, RN7SL523P, ENSG00000258620, ENSG00000225746, RTL1, ENSG00000259161, AL118558.3, ENSG00000289482, DYNC1H1, HSP90AA1, CINP, TECPR2,
EIF5, ENSG00000291313, MARK3, TRMT61A, ENSG00000260285, BAG5, COA8, ENSG00000256500, KIF26A, ENSG00000258748, ENSG00000289840, RNU6-684P, LINC02280, INF2, SIVA1, ENSG00000279140, GPR132, BTBD6, BRF1, PACS2, ENSG00000279495, TEDC1, IGHV3-41, LOC124900632, TUBGCP5,
SNRPN, ENSG00000214265, SNURF, ENSG00000224078, SNORD115-46, UBE3A, AC127522.1, NSMCE3, FMN1, LOC105370759, RYR3, SLC12A6, NOP10, NUTM1, ENSG00000287973, NUTF2P6, DPH6, DPH6-DT, MIR4510, CDIN1, ENSG00000259380, FSIP1, LOC105370941, AC023908.1, GPR176,
GPR176-DT, SRP14, SRP14-DT, BMF, RPUSD2, KNL1, RAD51, RAD51-AS1, RMDN3, C15orf62, CHAC1, INO80, EXD1, CHP1, NDUFAF1, LOC105370791, MIR626, JMJD7-PLA2G4B, JMJD7, AC020659.2, VPS39, ENSG00000261002, TMEM87A, GANC, CAPN3,
HAUS2, LRRC57, ENSG00000285942, CDAN1, TTBK2, EPB42, PDIA3, CATSPER2P1, SPG11, SORD2P, SORD, BLOC1S6, ENSG00000260170, AC090527.3, SQOR, LOC105370802, SHC4, EID1, GALK2, COPS2, ENSG00000259467, TRPM7, LOC128092252, SPPL2A, RPL32P30,
DMXL2, TMOD3, LEO1, ATOSA, ENSG00000287500, CCPG1, PIERCE2, MNS1, LINC03065, ENSG00000285253, RPS13P7, ADAM10, ENSG00000286897, MINDY2, MINDY2-DT, ENSG00000259353, ENSG00000259738, ICE2, RORA-AS1, VPS13C, ENSG00000259251, LOC107984784, ENSG00000259498, RPS27L, RAB8B,
USP3-AS1, AC069368.2, SPG21, MTFMT, AC013553.3, PDCD7, PARP16, RNU5A-1, DENND4A, ENSG00000289992, MIR4512, ZWILCH, RPL4, LCTL, SMAD6, ENSG00000259246, ENSG00000259347, CLN6, ENSG00000260007, AC027088.5, ENSG00000273851, ENSG00000245750, TLE3, ENSG00000259532, MYO9A,
SENP8, PARP6, CELF6, ENSG00000273025, BBS4, HIGD2B, NPTN, STRA6, SEMA7A, ARID3B, ENSG00000275527, SCAMP2, MPI, RPP25, COMMD4, AC105020.2, IMP3, AC105020.6, SCAPER, RCN2, PEAK1, LOC105370906, IREB2, CHRNA5, FAH,
MESD, ENSG00000277782, TLNRD1, LOC128071545, MEX3B, EFL1, SAXO2, ENSG00000228141, WHAMM, NMB, PDE8A, MRPS11, MRPL46, ABHD2, AC013565.3, MESP2, AP3S2, ZNF710-AS1, U7, AC091167.5, IQGAP1, FURIN, HDDC3, RCCD1, ENSG00000258384,
ENSG00000272888, ENSG00000288872, ENSG00000289464, AC087477.4, ENSG00000259424, HSP90B2P, SPATA41, LINS1, ENSG00000259755, CHSY1, TM2D3, ENSG00000289028, TARS3, OR4F28P, NPRL3, HBM, FAM234A, ENSG00000286901, NME4, RAB11FIP3, MIR5587, METTL26, MCRIP2, WDR90, ENSG00000228201,
FBXL16, CIAO3, TPSG1, BAIAP3, UNKL-AS1, UQCC4, ENSG00000280231, JPT2, NUBP2, SPSB3, HAGH, FAHD1, TBL3, ENSG00000277602, NHERF2, NTHL1, TSC2, TRAF7, SNORD60, SNHG19, ENSG00000281010, AMDHD2, MIR3178, ENSG00000215154, LOC652276,
ENSG00000260565, SRRM2, LOC101929566, ENSG00000289222, PAQR4, AC004233.3, TNFRSF12A, CLDN6, ZNF200, ZNF263, AC025283.2, DNASE1, VASN, AC012676.3, MGRN1, NUDT16L1, GLYR1, ALG1, NAGPA, HAPSTR1, ATF7IP2, RNU6-633P, NUBP1, ENSG00000289073, CLEC16A,
RMI2, LOC105371083, LITAF, SNN, ENSG00000277458, AC109597.2, ERCC4, BMERB1, ENSG00000279620, ARL6IP1, ENSG00000260342, AC138811.1, COQ7, COQ7-DT, SYT17, ENSG00000280265, TMC5-AS1, GPRC5B, THUMPD1, AC004381.1, LYRM1, DCUN1D3, ERI2, LDAF1, DNAH3,
AC005632.6, ENSG00000258186, ENSG00000291073, ENSG00000271609, AC005632.3, ENSG00000257408, ENSG00000290675, UQCRC2, AC092119.2, PDZD9, ENSG00000277041, USP31, SCNN1G, CCNYL7, GGA2, UBFD1, EARS2, PLK1, RBBP6, TNRC6A, LINC02175, LCMT1, LCMT1-AS1, ZKSCAN2, ZKSCAN2-DT,
KDM8, NSMCE1, NSMCE1-DT, TPRKBP2, CLN3, ENSG00000261832, ATXN2L, AC145285.3, AC145285.6, SH2B1, TUFM, NFATC2IP, SPNS1, ENSG00000261067, LAT, QPRT, SPN, KIF22, PAGR1, MVP, ENSG00000238045, HIRIP3, INO80E, PPP4C, MAPK3,
SEPTIN1, DCTPP1, ITGAL, ENSG00000261332, RNU6-416P, RNF40, CFAP119, MIR762HG, MIR4519, BCL7C, MIR762, AC135048.2, STX4, VKORC1, ENSG00000255439, BCKDK, KAT8, AC135050.5, PYCARD, PYCARD-AS1, ZNF843, TGFB1I1, VN1R66P, AC018558.3, LOC100421259,
VPS35, ORC6, GPT2, DNAJA2, DNAJA2-DT, SIAH1, CBLN1, SYNAGE, NCOA5LP, TENT4B, ADCY7, NOD2, LINC02128, ENSG00000260057, CHD9NB, BBS2, MT1IP, NUP93-DT, HERPUD1, CPNE2, ENSG00000260148, RSPRY1, PSME3IP1, CIAPIN1, COQ9,
POLR2C, DOK4, ENSG00000260828, RNU6-20P, CFAP20, ENSG00000260927, CFAP263, ENSG00000260186, NDRG4, SLC38A7, LINC00922, PDP2, CIAO2B, CES2, ENSG00000265408, PHAF1, B3GNT9, FBXL9P, TMEM208, ZDHHC1, ATP6V0D1, ATP6V0D1-DT, CTCF, LOC100505942, ACD,
PARD6A, GFOD2, THAP11, NUTF2, EDC4, DPEP2, DUS2, DDX28, NFATC3, PLA2G15, SLC7A6, PDPR, AARS1, DDX19B, DDX19A, DDX19A-DT, VAC14, CMTR2, LOC102723786, ZNF23, ENSG00000247324, IST1, WDR59, AC099508.1, ZFP1,
ENSG00000240338, LOC100506281, BCAR1, CFDP1, AC009163.7, AC025287.3, MON1B, CLEC3A, WWOX, AC027279.1, RNA5SP431, ENSG00000279378, LINC01227, CMC2, CENPN, ENSG00000286221, C16orf46, ENSG00000245059, GCSH, ENSG00000260643, ENSG00000284512, PKD1L2, GAN, ENSG00000289067, SDR42E1,
ENSG00000261235, MPHOSPH6, ENSG00000261029, HSBP1, CDH13-AS2, ENSG00000288849, SLC38A8, MEAK7, COTL1, ENSG00000260340, ZDHHC7, KIAA0513, ENSG00000289551, LINC02139, GSE1, MTHFSD, FLJ30679, FBXO31, ENSG00000260498, SLC7A5, RNF166, CTU2, ENSG00000224888, GALNS, TRAPPC2L,
CDH15, ANKRD11-AS2, RNU6-430P, ENSG00000197912, CHMP1A, SPATA33, VPS9D1, FANCA, TCF25, TUBB3, AC092143.2, DEF8, CENPBD1P, AFG3L1P, LINC02193, GLOD4, MRM3, AC087392.5, RPA1, SMYD4, MIR212, MIR132, AC090617.1, MNT, PAFAH1B1,
TRPV3, EMC6, TAX1BP3, ZZEF1, PELP1, PELP1-DT, ARRB2, CXCL16, C17orf107, PFN1, SPAG7, ZFP3, ZFP3-DT, ZNF232, ZNF232-AS1, RABEP1, NUP88, RPAIN, TEKT1, ENSG00000215067, RNASEK, ASGR1, ENSG00000279812, DVL2, GABARAP,
ENSG00000279641, ELP5, CTDNEP1, YBX2, EIF5A, KCTD11, ZBTB4, ENSG00000181222, SENP3, EIF4A1, SNORA48, CD68, SHBG, SAT2, WRAP53, TP53, ENSG00000288748, ENSG00000288929, RNF227, TRAPPC1, ENSG00000275011, ALOXE3, VAMP2, ENSG00000263620, MIR4521,
PFAS, RANGRF, KRABD2, AC135178.4, NDEL1, ZNF18, ENSG00000289910, ELAC2, ENSG00000230647, AC013248.1, LOC124903931, ENSG00000279660, AC005703.2, TRIM16, ENSG00000251537, AC005324.5, NCOR1, MIR1288, PLD6, FLCN, ENSG00000264187, COPS3, DRC3, TOM1L2, AC087164.1,
FLII, SMCR8, TOP3A, TRIM16L, TVP23B, PRPSAP2, ENSG00000289213, SLC5A10, B9D1, AC124066.1, MTCO1P39, ALDH3A2, SPECC1, SPECC1-DT, AC068418.1, LGALS9, LYRM9, ENSG00000266202, TNFAIP1, IFT20, SARM1, ALDOC, BLTP2, MIR451B, MIR451A,
NUFIP2, NSRP1, AC104984.2, hsa-mir-423, MIR423, MIR3184, RNU6-990P, GOSR1, AC138207.9, EVI2B, MIR193A, AC003101.2, COPRS, ENSG00000264300, C17orf75, ZNF207, MIR632, PSMD11, CCT6B, ZNF830, RAD51D, SLFN14, AP2B1, CCL5, DUSP14,
SOCS7, MIR4734, AC006449.6, SNORA21B, RPL23, SNORA21, PLXDC1, RPL19, CDK12, MIEN1, ORMDL3, LRRC3C, AC090844.2, THRA, NR1D1, CASC3, CDC6, RARA, ENSG00000278918, IGFBP4, AC004231.3, KRTAP2-4, KRT15, EIF1, KCNH4,
STAT5A, STAT3, ENSG00000266929, MLX, TUBG1, RETREG3, PLEKHH3, EZH1, COA3, PSME3, AARSD1, RPL27, LINC00910, ENSG00000288909, RNU6-1137P, RNU6-470P, DHX8, DUSP3, ENSG00000261514, TMEM101, LSM12, G6PC3, HDAC5, SLC4A1, AC003043.2,
GRN, ITGA2B, EFTUD2, DNAAF19, PLCD3, ACBD4, FMNL1, ENSG00000267121, ENSG00000233483, PLEKHM1, ENSG00000261575, ENSG00000291018, ENSG00000289729, MYL4, ENSG00000263293, TBKBP1, SP6, ENSG00000263798, CDK5RAP3, COPZ2, MIR152, NFE2L1, NFE2L1-DT, SNX11, HOXB7,
HOXB9, CALCOCO2, ATP5MC1, PHOSPHO1, SPOP, SLC35B1, AC015795.1, FAM117A, AC009720.1, MRPL27, EME1, LRRC59, RSAD1, MYCBPAP, AC021491.1, AC005920.4, AC006141.1, MBTD1, UTP18, COX11, STXBP4, AKAP1, AKAP1-DT, MSI2, ENSG00000286732,
ENSG00000279281, SRSF1, ENSG00000266086, ENSG00000279069, ENSG00000279207, MTMR4, ENSG00000289147, LOC124904154, RNU1-108P, RNVU1-34, VMP1, PTRH2, MIR21, TUBD1, RPS6KB1, RNFT1, RNFT1-DT, USP32, POLRMTP1, LOC107985020, TANC2, AC005972.3, TACO1, MAP3K3, LIMD2,
SMARCD2, TCAM1P, GH2, ICAM2, TEX2, PECAM1, DDX5, CEP95, ENSG00000272400, ENSG00000264057, ENSG00000290457, GNA13, RGS9, NOL11, C17orf58, AC005332.3, AC005332.1, ABCA5, COG1, VCF1, MTNAP1, TTYH2, MGC16275, BTBD17, FDXR,
KCTD2, SLC16A5, MIF4GD, MIF4GD-DT, SLC25A19, GRB2, ENSG00000265342, SMIM5, GALK1, UNK, MIR4738, WBP2, MRPL38, ACOX1, TEN1, TEN1-CDK3, SRP68, RNF157-AS1, SPHK1, PRCD, SNHG16, AC015802.4, ST6GALNAC1, MXRA7, JMJD6,
METTL23, LINC00868, LOC400622, TMC6, BIRC5, TMEM235, ENSG00000267676, ENSG00000267737, SOCS3, SOCS3-DT, USP36, ENGASE, CBX4, EIF4A3, ENSG00000279259, SLC26A11, SGSH, ENSG00000290024, MIR1250, CCDC137, OXLD1, HGS, ARL16, SLC25A10, MCRIP1,
PPP1R27, P4HB, ANAPC11, ALYREF, NPB, PYCR1, DCXR, DCXR-DT, AC129510.1, CSNK1D, ENSG00000287737, NARF, NARF-AS2, FOXK2, AC124283.1, THOC1, ENSG00000263884, LINC01925, TYMS, ENSG00000176912, AP001178.1, YES1, LPIN2, MYL12A, AP005329.3,
ENSG00000177337, LINC01387, ARHGAP28, RPS4XP19, ANKRD12, NDUFV2-AS1, IMPA2, ENSG00000266955, CEP76, PSMG2, SEH1L, ENSG00000266969, MC5R, ENSG00000270469, RNU6-1021P, ESCO1, MIR133A1HG, RBBP8, AC090912.1, MIR4741, AC011731.1, ANKRD29, RPL23AP77, TTC39C, TTC39C-AS1,
OSBPL1A, IMPACT, TAF4B, DSC2, TRAPPC8, AC009831.1, RNF138, ENSG00000265008, ZNF271P, AC011815.1, ELP2, SLC39A6, ENSG00000288917, SETBP1-DT, SETBP1, ENSG00000280365, SLC14A2, ATP5F1A, SMAD2, DYM, ACAA2, SCARNA17, ENSG00000252139, ENSG00000267322, MYO5B,
ADAD1P2, CXXC1, SMAD4, ENSG00000289868, ENSG00000280098, SNORA37, MBD2, POLI, ENSG00000277324, TCF4, AC100847.1, NARS1, ATP8B1, ENSG00000267396, AC105105.1, SEC11C, LINC03111, ZCCHC2, AC064801.1, SERPINB8, LOC105372165, LINC01903, TMX3, RTTN, LOC105372180,
RPS2P6, CNDP2, ZNF407, ZNF407-AS1, AC015819.5, PTGR3, ZNF516, ZNF516-DT, ZNF236, ZNF236-DT, RPL26P35, LOC124904332, AC021594.2, SLC66A2, HSBP1L1, TXNL4A, RBFA, AC090360.1, SHC2, MADCAM1, FSTL3, PALM, PTBP1, MED16, RNU6-9,
KISS1R, ARID3A, WDR18, STK11, ATP5F1D, CIRBP, CIRBP-AS1, FAM174C, NDUFS7, C19orf25, PLK5, AC027307.1, UQCR11, ENSG00000267059, AC005256.1, ADAT3, SCAMP4, CSNK1G2, MKNK2, OAZ1, ENSG00000273734, SPPL2B, LSM7, TIMM13, SGTA,
ZNF555, NCLN, AC004637.1, APBA3, MRPL54, PIAS4, ZBTB7A, CHAF1A, SEMA6B, DPP9, FEM1A, AC005523.1, PTPRS, SAFB2, SAFB, LONP1, CATSPERD, DUS3L, NDUFA11, VMAC, ENSG00000267314, ENSG00000267740, RFX2-AS1, ENSG00000284490, ENSG00000214347,
ADGRE1, ENSG00000290427, PEX11G, ENSG00000269711, TRAPPC5, MAP2K7, AC010336.1, AC010336.6, ENSG00000167774, RPS28, NDUFA7, RAB11B, MIR4999, RAB11B-AS1, PRAM1, ZNF414, NFILZ, ACTL9, ZNF562, ENSG00000196605, MRPL4, AC011511.3, ATG4D, ILF3, ILF3-DT,
QTRT1, CARM1, LDLR, MIR6886, KANK2, ENSG00000267082, RAB3D, TMEM205, PLPPR2, MIR7974, ENSG00000213303, RPL18AP13, ZNF627, ZNF844, ZNF563, AC008758.2, WDR83OS, ENSG00000269590, DHPS, ENSG00000285589, FBXW9, HOOK2, MIR5684, JUNB, MAST1,
KLF1, SYCE2, MIR5695, CALR, RAD23A, DAND5, NFIX, TRMT1, ENSG00000267598, PALM3, PRKACA, LOC124904642, DDX39A, PKN1, HACL2, ENSG00000267241, ENSG00000291059, CLEC4OP, CYP4F11, KLF2-DT, C19orf44, CALR3, CHERP, AC008764.6, AC008764.5,
SLC35E1, LOC105372295, BABAM1, ENSG00000269307, ABHD8, MRPL34, DDA1, PLVAP, MVB12A, AC010319.3, CCDC124, ARRDC2, IFI30, MPV17L2, RAB3A, AC005759.1, PDE4C, IQCN, JUND, MIR3188, RN7SL513P, MIR3189, AC010335.1, ELL, TSSK6,
NDUFA13, ENSG00000258674, ATP13A1, ZNF14, MIR1270, ENSG00000275201, AC005381.1, UQCRFS1, UQCRFS1-DT, PLEKHF1, ANKRD27, RGS9BP, NUDT19, ENSG00000267475, AC008738.1, ENSG00000289378, CEBPG, PEPD, GRAMD1A, ENSG00000269303, LSR, USF2, LINC01531, DMKN, HAUS5,
HAUS5-DT, NFKBID, SDHAF1, THAP8, TBCB, POLR2I, ZNF146, ZNF565, CTBP2P7, AC092295.1, ZNF260, ZNF529, ZNF529-AS1, ZNF382, ZNF829, ZNF568, ZNF875, ZNF527, ZNF570, ZNF569, ZNF540, ZNF571-AS1, ZNF571, ZNF573, ENSG00000267422,
PPP1R14A, PSMD8, MAP4K1, EIF3K, ACTN4, ENSG00000267375, RNU6-140P, ECH1, HNRNPL, RINL, SIRT2, NFKBIB, SARS2, MRPS12, ENSG00000269547, ENSG00000213926, PLEKHG2, RPS16, TIMM50, EID2B, AC011500.3, PSMC4, ZNF780A, AC005614.1, ENSG00000269749,
TTC9B, SERTAD3, BLVRB, SPTBN4, SNRPA, ACTMAP, EGLN2, CYP2B6, AXL, HNRNPUL1, TGFB1, EXOSC5, BCKDHA, B3GNT8, CEACAM21, AC243960.1, AC243967.3, DEDD2, GSK3A, ENSG00000279539, ERF, ENSG00000268643, CIC, ENSG00000213904, IRGQ,
ZNF428, ENSG00000283525, KCNN4, APOC1P1, RELB, TRAPPC6A, BLOC1S3, PPP1R13L, OPA3, EML2-AS1, GIPR, ENSG00000279407, SIX5, SYMPK, FOXA3, LOC93429, ENSG00000269637, PPP5D1P, PTGIR, GNG8, AC008622.2, NPAS1, ZC3H4, SAE1, BBC3,
CCDC9, AC008532.1, MEIS3, NAPA, TPRX2, PLA2G4C, CARD8, LMTK3, SULT2B1, SPHK2, RPL18, AC022154.1, DBP, SEC1P, LOC105372432, FTL, GYS1, RUVBL2, PPFIA3, C19orf73, DKKL1, PIH1D1, ALDH16A1, RCN3, RRAS,
BCL2L12, IRF3, AP2A1, LOC105372435, FUZ, PTOV1, PTOV1-AS1, ENSG00000269352, PNKP, TBC1D17, AKT1S1, IL4I1, NUP62, KCNC3, NR1H2, AC008655.2, POLD1, ENSG00000142539, JOSD2, KLK7, KLK13, ENSG00000269181, SIGLEC6, FPR1, FPR3,
ZNF841, ZNF616, ZNF766, ZNF480, AC010320.3, ZNF534, ZNF808, ZNF321P, ZNF702P, ZNF347, ZNF765, ZNF761, TPM3P9, ZNF331, MIR516A2, MIR519A2, NLRP12, CNOT3, RPS9, AC245052.1, ENSG00000224579, LENG8, LENG8-AS1, AC010327.8, ENSG00000267110,
BRSK1, AC020922.4, ZNF628, ENSG00000269859, SSC5D, ZNF579, ZNF524, FIZ1, ZNF580, U2AF2, ZSCAN5A, ZSCAN5A-AS1, AC006116.4, SLC25A36P1, ZNF582, ZNF582-DT, ZNF667-AS1, ZNF667, ZNF460, ZNF460-AS1, ZNF543, ZNF548, ENSG00000269533, ZNF749, ZNF550,
ZNF586, ZNF587, ZSCAN18, ZNF8-ERVK3-1, ZNF8-DT, ZNF8, ERVK3-1, ZNF837, RNF225, ZBTB45, MZF1, RPL23AP79, ENSG00000269032, SH3YL1, ACP1, TMEM18, TPO, EIPR1, ADI1, LOC124907725, AC108488.1, RNASEH1, RNASEH1-DT, ENSG00000286905, RPS7,
LOC124907726, COLEC11, LOC100130731, ENSG00000225642, MBOAT2, ENSG00000290023, LOC105373418, AC010969.1, KLF11, ROCK2, ENSG00000239899, DDX1, MYCN, KCNS3, LAPTM4A, ENSG00000223734, AC012065.1, HS1BP3, LDAH, ENSG00000228999, LINC01884, ENSG00000235497, RNU6-370P, SF3B6, FAM228B,
CENPO, PTRHD1, SELENOI, ADGRF3, OST4, KHK, CGREF1, GTF3C2, GTF3C2-AS2, EIF2B4, SNX17, PPM1G, NRBP1, IFT172, ZNF512, ENSG00000259080, TRMT61B, LBH, MEMO1, SLC30A6, SLC30A6-DT, BIRC6, ENSG00000119812, HEATR5B, GPATCH11,
CYP1B1, CYP1B1-AS1, ATL2, SRSF7, GEMIN6, ARHGEF33, LOC375196, ENSG00000229692, THUMPD2, EML4, EML4-AS1, VDAC1P13, OXER1, ZFP36L2, THADA, C1GALT1C1L, DYNC2LI1, PRKCE, ENSG00000228481, ENSG00000239332, CALM2, ENSG00000273269, EPCAM, MSH6, FBXO11,
LOC100506235, ENSG00000239995, NRXN1, ERLEC1, ENSG00000115239, SPTBN1, CCDC88A, PPP4R3B-DT, PPP4R3B, VRK2, AC068193.1, REL, REL-DT, SANBR, AHSA2P, LOC100422418, LOC107985767, ENSG00000289855, FAM161A, ENSG00000289247, CCT4, COMMD1, AC093159.1, MDH1, WDPCP,
UGP2, VPS54, AC012368.1, AFTPH, ENSG00000260101, CEP68, LINC02245, LOC101927661, PPP3R1, BMP10, NFU1, AAK1, SMANTIS, PCYOX1, AC022201.1, RN7SL160P, MCEE, MPHOSPH10, EXOC6B, RAB11FIP5, AC010913.1, ALMS1, ENSG00000285068, STAMBP, TET3,
AC073263.2, SLC4A5, WBP1, MRPL53, LBX2, LBX2-AS1, PCGF1, HTRA2, LOXL3, DOK1, ENSG00000108442, CTNNA2, DNAH6, DUXAP1, AC022210.2, KCMF1, TGOLN2, RETSAT, ELMOD3, MAT2A, PARTICL, VAMP5, USP39, ENSG00000229498, ENSG00000232504,
CHMP3, CHMP3-AS1, RNF103, CD8A, ENSG00000233999, MIR4435-1, KRCC1, THNSL2, EIF2AK3, EIF2AK3-DT, MRPS5, FAHD2A, CNNM4, TMEM131, TXNDC9, REV1, HMGN2P22, RPL31, AC016738.1, CNOT11, RNF149, MIR5696, ENSG00000213301, TSLIG2, ENSG00000272994,
FHL2, AC018802.2, CCDC138, MTLN, BCL2L11, MIR4435-2, MIR4435-2HG, CKAP2L, IL1A, IL38, AC016721.1, DDX18, ENSG00000236255, MTCO3P43, MTATP6P26, TMEM185B, GYPC, MAP3K2, MAP3K2-DT, WDR33, POLR2D, AMMECR1L, AC012306.2, UGGT1, ENSG00000289982,
LINC02572, ENSG00000286957, VMA22, IMP4, FAM168B, ENSG00000225448, ENSG00000284659, SMPD4BP, MZT2A, LINC03124, AC093787.2, GPR39, CCNT2, ENSG00000224043, LCT, DARS1-AS1, ENSG00000224231, MIR7157, QTMAN-AS1, QTMAN, ZEB2, ENSG00000279166, RNU7-2P, AC104777.1, RIF1,
STAM2, AC079790.2, ENSG00000227708, AC012501.2, GPD2, ERMN, AC091488.1, PKP4, WDSUB1, ENSG00000270893, LOC101929532, IFIH1, GCA, COBLL1, SCN9A, ENSG00000283657, CERS6, PPIG, GAD1, AC007405.2, GORASP2, DCAF17, METTL8, CYBRD1, METAP1D,
DLX1, DLX2, DLX2-DT, PDK1, ENSG00000225205, SP3, CHN1, HNRNPA3, AC079305.3, MIR4444-1, IFT70A, RNU5E-9P, PLEKHA3, ENSG00000237298, CWC22, DNAJC10, ZNF804A, LOC105373780, FSIP2, ENSG00000226747, ENSG00000227227, ZSWIM2, GULP1, WDR75, ENSG00000288866,
ASNSD1, ASDURF, ENSG00000286165, ORMDL1, NAB1, AC006460.2, GLS, AC005540.1, RNU6-169P, LINC01827, SLC39A10, RNU6-915P, STK17B, ANKRD44, ENSG00000225979, SF3B1, COQ10B, SATB2, SATB2-AS1, RNY4P34, KCTD18, SGO2, ORC2, ENSG00000183308, CFLAR-AS1,
MTND5P25, STRADB, TRAK2, TMEM237, AC007279.2, NOP58, FAM117B, ICA1L, CYP20A1, ENSG00000289294, NDUFS1, EEF1B2, ENSG00000277502, ADAM23, CREB1, ENSG00000223725, FZD5, IDH1, IDH1-AS1, PIKFYVE, ACADL, LINC00607, ENSG00000232970, MARCHF4, SMARCAL1,
ENSG00000235042, RPL37A, RPL37A-DT, RUFY4, ARPC2, TMBIM1, CATIP-AS1, VIL1, BCS1L, ZNF142, TTLL4, CRYBA2, ENSG00000290093, ZFAND2B, ABCB6, GLB1L, STK16, DNPEP, DNPEP-AS1, SPEG, ASIC4, CHPF, TMEM198, INHA, OBSL1,
AC009955.2, LOC105373888, FARSB, ACSL3, ENSG00000234193, RHBDD1, ENSG00000290086, MFF, MFF-DT, AGFG1, MIR5703, DNER, TRIP12, FBXO36, LINC01907, PSMD1, ARMC9, NUCLEOLIN, NMUR1, PTMA, ENSG00000289018, MIR1244-1, EIF4E2, TIGD1, MIR5001,
GIGYF2, MROH2A, LRRFIP1, UBE2F, SCLY, NDUFA10, COPS9, OTOS, ANKMY1, DUSP28, CAPN10, CAPN10-DT, MTERF4, ENSG00000289253, HDLBP, SEPTIN2, STK25, ENSG00000289555, ATG4B, THAP4, DTYMK, ING5, D2HGDH, AC114730.1, LOC285097,
AL034548.1, NRSN2-AS1, TRIB3, TBC1D20, SNPH, PDYN-AS1, NOP56, MIR1292, IDH3B, ENSG00000228293, CPXM1, PCED1A, VPS16, LZTS3, ENSG00000289183, ADISSP, ENSG00000274949, AP5S1, MAVS, AL031670.1, AL356414.1, LINC01433, SLC23A2, TMEM230, PCNA,
ENSG00000182621, AL109837.3, BTBD3, BTBD3-AS1, TASP1, ESF1, NDUFAF5, RRBP1, KAT14, PET117, DTD1, LINC00652, LCDR, SLC24A3, AL136090.1, ENSG00000287430, CFAP61, CRNKL1, RPL17P1, KIZ, XRN2, AL117332.1, LINC01431, GZF1, NAPB,
CST7, APMAP, AL035661.2, ACSS1, ENSG00000279322, PYGB, ENSG00000215546, HM13-IT1, BCL2L1, ASXL1, NOL4L, DNMT3B, XPOTP1, ASIP, ENSG00000231034, GGT7, MYH7B, GSS, MMP24OS, EIF6, CPNE1, RBM12, PHF20, DLGAP4, RAB5IF,
SLA2, NDRG3, DSN1, SRC, AL109614.1, DHX35, ENSG00000261431, AL023803.3, TOP1, CHD6, PTPRT-AS1, SRSF6, ENSG00000288000, IFT52, Z98752.4, AL035447.1, GDAP1L1, LINC01260, YWHAB, AL008725.1, TOMM34, STK4, STK4-DT, ENSG00000283142, LOC101929863,
WFDC10A, DNTTIP1, WFDC3, ZSWIM1, CTSA, NEURL2, AL008726.1, PLTP, PCIF1, SLC12A5-AS1, TP53RK, ENSG00000271784, LOC100131496, RNU6-563P, ENSG00000234967, LOC105372640, AL137078.2, PREX1, ARFGEF2, CSE1L, CSE1L-DT, DDX27, B4GALT5, SNAI1, UBE2V1,
PEDS1-UBE2V1, PEDS1, PELATON, RN7SL672P, RIPOR3, RIPOR3-AS1, ZBP1, RAB22A, ENSG00000291067, STX16, STX16-NPEPL1, ENSG00000225806, NELFCD, ENSG00000285091, TUBB1, ENSG00000228340, MIR4533, PSMA7, SS18L1, ENSG00000130703, ENSG00000273812, ENSG00000289634, SLCO4A1, AL357033.1, AL357033.3,
ENSG00000277496, MRGBP, OGFR, SLC17A9, YTHDF1, NKAIN4, ARFGAP1, HELZ2, ENSG00000268858, UCKL1, PRPF6, TCEA2, ABCC13, HSPA13, LOC105372738, ASMER1, AJ009632.2, CHODL, ENSG00000227330, D21S2088E, APP, APP-DT, LINC01697, AF124730.1, SCAF4,
URB1, ENSG00000256073, EVA1C, SYNJ1, PAXBP1-AS1, IL10RB, IFNAR1, ENSG00000289238, RPS5P3, DONSON, ITSN1, CRYZL1, LOC124905013, RCAN1, ENSG00000288711, CBR1, ENSG00000289001, ENSG00000230212, DOP1B, MORC3, AP000692.2, CLDN14-AS1, ENSG00000289221, HLCS, HLCS-AS1,
TTC3, PIGP, AP001432.1, VPS26C, AP001412.1, ETS2, LINC01700, PSMG1, HMGN1, SH3BGR, FAM3B, ABCG1, RSPH1, RSPH1-DT, NDUFV3, RRP1, RNU6-859P, PFKL, ITGB2, ITGB2-AS1, PICSAR, ADARB1, COL18A1, ENSG00000273796, COL18A1-AS2,
SLC19A1, LOC101928796, MCM3AP-AS1, MCM3AP, YBEY, C21orf58, PCNT, LOC128092249, ENSG00000289421, PRMT2, AC007064.2, IL9RP6, HDHD5, HDHD5-AS1, BCL2L13, CA15P1, ENSG00000260924, ENSG00000289481, CLTCL1, ENSG00000287146, HIRA, MRPL40, UFD1, CDC45, AC000082.1,
ENSG00000230485, ENSG00000289946, MIR3618, MIR1306, TRMT2A, RANBP1, MED15, SERPIND1, SNAP29, PI4KA, ENSG00000285314, THAP7, THAP7-AS1, SDF2L1, AP000553.3, AP000553.8, RNA5SP493, ENSG00000289564, ENSG00000249333, ENSG00000253242, ENSG00000254308, IGLV1-51, IGLV9-49, ZNF280A, ENSG00000253120,
IGLV3-19, IGLV3-7, ENSG00000253234, RSPH14, RAB36, IGLL1, GUSBP11, ENSG00000290440, ZNF70, ADORA2A, LRP5L, HPS4, SRRD, TFIP11, TFIP11-DT, TPST2, PITPNB, TTC28-AS1, ENSG00000277460, HSCB, CHEK2, ZNRF3, NEFH, OSM, ENSG00000289888,
TBC1D10A, SF3A1, CCDC157, ENSG00000230137, SEC14L4, PES1, DUSP18, OSBP2, MORC2, TUG1, RN7SL633P, SELENOM, RNF185, MIR3928, DEPDC5, YWHAH-AS1, YWHAH, FBXO7, AL049747.1, APOL6, RBFOX2, MTCO2P20, MTCO1P20, APOL1, FOXRED2,
EIF3D, ENSG00000287236, CYTH4, MFNG, GGA1, ENSG00000100101, NOL12, H1-0, GCAT, ANKRD54, MIR658, EIF3L, RNU6-900P, MICALL1, POLR2F-AS1, CSNK1E, DDX17, NPTXR, ENSG00000288106, APOBEC3A, PDGFB, LOC124905119, RPL3, SNORD43, MGAT3
